GO term: protein O-linked glycosylation via xylose
Species: Sus scrofa
Database: Gene Ontology annotations
Description: A glycoprotein biosynthetic process starting with the covalent linkage of a xylose via a beta-glycosidic bond to the oxygen atom of a serine or a threonine side chain in a protein, which can be further elongated with the sequential addition of sugar units resulting in the formation of a protein O-linked glycan.
Identifier: GO:0180064
Parent terms: is a protein O-linked glycosylation
Child terms with annotated genes: heparan sulfate proteoglycan biosynthetic process (22); heparin proteoglycan biosynthetic process (5); chondroitin sulfate proteoglycan biosynthetic process (21); dermatan sulfate proteoglycan biosynthetic process (4)
Aspect: biological process
Evidence codes: IEA electronic annotation

Genes annotated directly (1):
- POGLUT1 (protein O-glucosyltransferase 1): involved in, IEA

Further genes annotated to more specific terms (41):
B3GALT6, B3GAT1, B3GAT2, B3GAT3, CHPF, CHPF2, CHST11, CHST12, CHST13, CHST3, CHST7, CHSY1, CHSY3, CSGALNACT1, CSGALNACT2, DSE, EXT1, EXT2, EXTL1, EXTL3, GLCE, HS2ST1, HS3ST1, HS3ST2, HS3ST3A1,
HS3ST3B1, HS3ST4, HS3ST5, HS3ST6, HS6ST1, HS6ST3, LOC100517735, NDST2, NDST3, NDST4, PXYLP1, SLC10A7, SLC35B2, UGDH, XYLT1, XYLT2
